# long-chain fatty acid biosynthetic process

Organism: Homo sapiens
Source: Harmonizome dataset GO Biological Process Annotations 2015
Set type: biological process

The chemical reactions and pathways resulting in the formation of long-chain fatty acids, any fatty acid with a chain length between C13 and C22. (Gene Ontology, GO_0042759)

Genes (10):
ACOT7 ALOX12 ALOX12B ALOX15 ALOX15B ALOXE3 ELOVL6 MYO5A PLP1 QKI

Link: http://amigo.geneontology.org/amigo/term/GO:0042759
